Organism: Mus musculus
Source: CellMarker 2.0
Tissue: Lung
Condition: normal

Marker genes (14):
- SSEA-4: experiment (PMID 28530639)
- Uhrf1 (ubiquitin-like, containing PHD and RING finger domains, 1): single-cell sequencing (PMID 29590628)
- Ccnb2 (cyclin B2): single-cell sequencing (PMID 29590628)
- Cks2 (CDC28 protein kinase regulatory subunit 2): single-cell sequencing (PMID 29590628)
- Hmgb2 (high mobility group box 2): single-cell sequencing (PMID 29590628)
- H2ax (H2A.X variant histone): reported as H2afx; single-cell sequencing (PMID 29590628)
- H2ac24 (H2A clustered histone 24): reported as Hist1h2ap; single-cell sequencing (PMID 29590628)
- Cd52 (CD52 antigen): single-cell sequencing (PMID 29590628)
- Mcm6 (minichromosome maintenance complex component 6): single-cell sequencing (PMID 29590628)
- Mcm5 (minichromosome maintenance complex component 5): single-cell sequencing (PMID 29590628)
- S100a4 (S100 calcium binding protein A4): experiment (PMID 28530639)
- Ube2c (ubiquitin-conjugating enzyme E2C): single-cell sequencing (PMID 29590628)
- Ezh2 (enhancer of zeste 2 polycomb repressive complex 2 subunit): single-cell sequencing (PMID 29590628)
- Hmgb3 (high mobility group box 3): single-cell sequencing (PMID 29590628)

Cell type: Mesenchymal progenitor cell, Lung
Cell Ontology: CL:0000134
Papers: Calcium-binding protein S100A4 confers mesenchymal progenitor cell fibrogenicity in idiopathic pulmonary fibrosis. The Journal of clinical investigation 2017 (PMID 28530639) | Single-Cell Deconvolution of Fibroblast Heterogeneity in Mouse Pulmonary Fibrosis. Cell reports 2018 (PMID 29590628)
